Organism: Homo sapiens
Source: ChEA3 tissue library, brain
Content: genes co-expressed with the factor in samples of this tissue

Co-expressed genes (300):
EIF4G2, TUBB, POGZ, CTNND1, OGT, DDX17, ARID1A, ZNF532, PTPRS, OGA, DLG5, RP11-108A14.2, PRRC2B, LHX2, RP11-206L10.2, FBN3, H1-0, EPM2AIP1, PGAP1, UBA1, GOLGA6L9, CTNNB1, SALL2, SLC35E2B, TOP2B,
RP11-455G16.1, SP3, FOXG1, IGSF3, ZNF540, TIGD1, SFRP1, CTD-2554C21.2, JARID2, EFNA2, CELSR3, CCDC14, AFDN, PHIP, SLC38A1, HNRNPA0, TRIM28, CROCC, PCDHA4, RP11-568K15.1, HMGB3P3, IGF1R, ROBO1, PCMTD2, PLEKHA5,
WDR6, LMBR1L, GIGYF1, ACRBP, RNF38, TPH2, SDAD1P4, XPO1, SEMA6A, ABCC5, SRCAP, GTF2IP4, FOXM1, RIMKLB, ZC3H11D, SCART1, HTN1, DCHS1, NYNRIN, KIF21B, OBSCN, CREBZF, POTEC, MAGED4, DPYSL3,
SMURF1, CEP170, RP1-76C18.1, MYH10, RP11-673C5.1, WASH5P, RP11-572P18.1, RP11-749H20.3, CPSF1, SLC5A1, CDH24, NHLH2, PRRC2A, MAN2C1, LRRN1, TNKS2, EPHA1, CHD2, SYNE2, FBXL14, ZMYM2, UHRF2, ZC3H11A, IGLON5, AHCTF1,
POLE, CASP14, KMT2E, GSE1, MAGED4B, NUMA1, HMGCS1, NREP, HELB, MED13L, NCKAP5L, CSMD2, LUC7L3, UBR4, AGRN, SMG1, EEF1G, SFT2D2, PALMD, CPN2, MATR3, DAPK1, ZSWIM8, RBM5, DDX39B,
HNRNPL, RAI1, CRMP1, PKD1P6, G3BP1, CCDC169, FNBP1L, HMGA2, KMT2C, S1PR3, PLCG1, LBR, SLC25A36, AGO2, GREB1L, SHISAL2A, NONO, SH3BP2, TECRL, RP11-268I9.1, CORO1C, AP002962.1, RANP2, SUMF2, ARID1B,
WDR90, NXNL2, CKAP5, POLR2B, PUM2, ZBTB10, RAVER1, KMT2D, SUGP2, UGT2A1, CAMSAP3, INTS3, CFAP69, GALR1, ACTB, MCRS1, CBX5, PPIP5K2, NSD3, TP53BP1, LENG8, PTBP2, VANGL2, GTF2IP14, CYSLTR2,
PRR12, CACNA1H, LRP6, PNISR, STX8P1, KLF8, MTCL2, ZMIZ1, PCMTD1, CHERP, DCX, RP11-157L3.9, RBBP6, RPS3AP22, TPTEP1, ZNF638, ZKSCAN8, THRAP3, DELEC1, PTAR1, PKHD1, ARID2, ACACA, GPR173, ZNF785,
NNAT, TRO, YWHAQ, ADAMTS10, VPS8, DMTF1, RNMT, KANSL1, LDB1, RDH16, ZNF445, SLC38A2, CCNL2, EMX2, DDX5, CSPG4P12, TIA1, TET3, AL023806.1, STAT2, CLN5, CELF1, PHTF2, RANBP17, SELENON,
DPYSL2, PAPOLA, TSBP1, ACOT11, EIF4E, RPL7, KDM3B, SPEN, CD46, MICAL1, RSPRY1, AGO1, KSR1, MKRN1, SOX9, DYNAP, SZT2, ADCY6, KYNU, CCDC85C, PARP15, FSD1L, DDX6, ZFP42, SETD5,
TUBB3, HTR3B, EIF4EBP2, NLGN1, PLXNB1, DGKA, GLB1L3, ESPL1, XPR1, ERVW-1, HNRNPK, ZNF512, GTPBP2, LYL1, CLASP1, ZNF471, MYOM3, PPP6R3, EPPIN, NLGN2, SREBF2, TTYH3, EXOC7, SPATA6L, PUS7L,
GEN1, SLC39A10, BCL9, AFF4, MAZ, TCF4, C9orf72, CYSLTR1, PANK3, KIF14, GPR63, GPC4, MAPK8, TOP2A, CHD9, PARP6, MED12, INSL6, DOCK6, STMN1, LRP8, SCAND2P, HLTF, SGSM2, GTF2I

Transcription factor: KDM2B (lysine demethylase 2B)
